GO term: positive regulation of chronic inflammatory response to antigenic stimulus
Species: Rattus norvegicus
Database: Gene Ontology annotations
Description: Any process that activates or increases the frequency, rate, or extent of a chronic inflammatory response to an antigenic stimulus.
Identifier: GO:0002876
Synonyms: up regulation of chronic inflammatory response to antigenic stimulus; up-regulation of chronic inflammatory response to antigenic stimulus; upregulation of chronic inflammatory response to antigenic stimulus
Parent terms: is a positive regulation of chronic inflammatory response; is a positive regulation of inflammatory response to antigenic stimulus; is a regulation of chronic inflammatory response to antigenic stimulus
Regulates: positively regulates chronic inflammatory response to antigenic stimulus
Aspect: biological process
Evidence codes: ISO sequence orthology

Genes annotated directly (2):
- Lta (lymphotoxin alpha): acts upstream of or within, ISO
- Tnf (tumor necrosis factor): acts upstream of or within, ISO
